pontocerebellar hypoplasia type 4
Homo sapiens, GenCC gene-disease validity submissions

Identifier: MONDO:0009166

Genes (1):
- TSEN54 (tRNA splicing endonuclease subunit 54): supportive (autosomal recessive, Orphanet); strong (autosomal recessive, PanelApp Australia) PMID:18711368 PMID:20952379
